Gene list: CCT2
Species: Homo sapiens
Database: Harmonizome dataset Pathway Commons Protein-Protein Interactions
Description: chaperonin containing TCP1, subunit 2 (beta). The protein encoded by this gene is a molecular chaperone that is a member of the chaperonin containing TCP1 complex (CCT), also known as the TCP1 ring complex (TRiC). This complex consists of two identical stacked rings, each containing eight different proteins. Unfolded polypeptides enter the central cavity of the complex and are folded in an ATP-dependent manner. The complex folds various proteins, including actin and tubulin. Two transcript variants encoding different isoforms have been found for this gene. [provided by RefSeq, Nov 2010] (NCBI Entrez Gene Database, 10576)
Link: http://www.ncbi.nlm.nih.gov/gene/10576
Set type: interacting protein
Association: protein-protein associations from low-throughput or high-throughput protein-protein interaction data
Measurement: association by data aggregation

Genes (2513):
BAG6 ZC3HAV1L RAD21 NUP214 SKA1 EMD PURA SARS1 BCLAF1 ACAT1 PECR IFIH1 ACTG2 RPTN NOMO1 THOC1 DHX8 STXBP2 NECAP2 NOP58 GSPT2 PEX2 ABCB7 RPS6KA3 CLPB
UTP3 EXOSC5 GPKOW BLM C3 MTA2 DNAJB6 TNPO1 ALDH9A1 UBE2N GYG1 ACADM TSR1 LENG9 SSRP1 BRD8 ZC3H11A NELFCD ACACA KRT71 VPS28 NOP9 MRPS28 ECH1 RCC1
S100A2 MAP2K3 AGL CBR3 SFXN1 RUVBL2 HNRNPA3 EIF2B4 PPP2R5C TBL1X NUP188 GTF2B SRM SACK1H PCM1 NXF1 CDKN2AIP HAUS7 NAPG POLR2I UTRN SEC24C EIF3G RPS29 FAM120A
BYSL MARK1 EIF3C GTF2I IGF2BP1 MYH10 RPSA EHD4 PALM2AKAP2 KIF2C TUBB4A RPL23A RBM15 RBM22 XRCC6 LAMB2 APBB1 YARS1 TECR ACP1 SEC24B DNM1L THOC2 ATP5MF NDUFS7
PYCR2 PDCD6 SNRPA KPNB1 LASP1 MIF SMARCC1 UTP18 DBR1 SPEN DAB2 SOX15 HBE1 KHDRBS1 GABARAPL1 ATXN10 C1QBP CTSA MAP3K11 EXOSC6 CDC42 AGPAT5 RACGAP1 H4C6 SEC23B
NCSTN PRPF39 CCDC124 CTNNA1 SDCBP STAG1 ACAD11 PBRM1 GPC6 RPF2 CKB SUGT1 MYL6 TLN2 TRAFD1 STK4 RING1 STUB1 KRT9 FANCD2 CNN3 WDR62 NIP7 ERLIN2 CDSN
TMEM160 ELAVL1 TP53 ACTC1 SENP3 PTK2B IMPDH2 CHD1L SNRNP200 SCRIB TP53BP1 PDCD6IP RBM12B RFX5 TFPI SIKE1 BUB1 KARS1 CEPT1 ZNF568 PIK3R2 RPS15 RIOK1 BBS9 VHL
CKAP5 CPSF7 HDAC3 CTPS2 PMVK RBBP6 SEC23A TBK1 PSMA4 PPP1CC SIPA1 IPO5 CTSD HNRNPK BBS10 H1-5 H2AC4 SLK HNRNPF BSG FASTKD2 DDX54 PSD4 RPL22 PUF60
ITGB2 PSMD6 GAR1 POLRMT RBBP4 TIMM10 MAP7D1 ACTN2 GMDS ATF2 HSPD1 HSPA1B SLIT2 MAIP1 LDHB HP1BP3 TJP1 DDX56 SERPINB2 SLC25A13 LCP1 ATP5PD DDX55 ACADVL EPB41
DHX30 LRWD1 ATP5F1C TUBB EGFR EIF5B MAP2K2 AKAP8 PRPF19 RAC1 ATP1B3 SSUH2 IDI1 H3-4 MRPS18B TEFM PGD NME1 NOP16 EIF4A3 ACOT8 SF3A1 CALCOCO2 GRWD1 EFTUD2
HADHA CYRIA DMAP1 MARK2 C8orf33 PRKN CLIC1 HMGA1 SMARCAD1 PACS1 RPS8 UBA7 RBBP7 NOA1 MKKS FAR1 NAP1L1 RBM39 NELFE TUBB1 EXOSC9 ATP6V1H ANKLE2 SRSF3 PTPN1
CDKN1B SMC4 SCFD2 TUFM HDAC2 MAD1L1 OSGEP RPA1 RAB11FIP5 RPS15A ACLY ROCK2 RAB39A NFKB1 KRT7 DNAJB1 AKT1 DNM1 GALK1 CHTF18 ADK NEK1 KCNH2 KDELR2 BBS7
RARS1 PSMD3 LMO7 NSUN5 RBM3 HNRNPLL HKDC1 DENND3 YWHAQ NOP14 ABCF1 MCM2 NUP98 PRKAR2B PIK3R4 PPP2CA RAB6A PSMD2 NCAPG RPS17 ZNF281 PPP6C ATR SHC1 DOCK5
PPP2R5B ARF3 SNAPC4 ZC3HC1 PPIL1 DDX5 HCFC2 PRMT5 RPS3A RPL13A PFDN2 KNL1 CALM1 YLPM1 NQO2 TUBGCP3 DOCK8 NCKAP1L RAB1B SLC25A3 POLR2A RPL38 CS PIM1 XPO7
RAP1B KRT6B ABCD1 VBP1 KLC1 CHEK1 PPP2R1A PHLDB3 NEDD8 RAB2A COP1 MLH1 KIF4A STAT1 RFX1 YAE1 ALDOA RPS6KA4 LZTR1 DHX38 RANBP9 RBMXL2 RALY EIF2S3 WASHC5
CBS GTF3C3 EDC4 BAG2 GLS DDX18 TPI1 CNOT12 NKRF KRT85 LRRC59 PRKAG1 CCT3 KHSRP SSB CPAP SFPQ PTGES3 HTATSF1 COL8A1 PUM1 KRTCAP2 SMU1 DHRS7B GLRX3
BLVRB PPP1CB RPL6 RPS24 COA6 GP1BB DDX41 RAB21 VRK1 MTFMT TUBG2 RABGAP1 GNAI3 MLLT11 PNP RNGTT CPNE1 VAMP3 CLPX ALDH3A2 RPL24 PRPF4 TARS2 CCN1 MAP3K3
MRPS23 MYO18A ULK3 DDX27 MAPKAP1 TIMM13 TMPO PTPA XIAP IDH2 VAPA DNAJB11 PPL TMX1 TRA2A POLDIP2 STXBP3 EXOSC4 GID8 DSP PABPC3 TM9SF2 GABARAP GRB2 PARP1
BMP2K TBL1XR1 MBNL1 TENM3 FLCN WDR18 SYNCRIP VPS26A SRSF10 RPL17 DDX1 MAP2K4 PRKAA2 RBM7 ELP1 ATG5 BAZ1A PHGDH KBTBD6 CSTA ZFR YTHDF2 PRKCB UQCRC1 GSDME
DNAJA4 WDR11 PPIA GATAD2A ARHGAP4 IGHG1 CBR1 ACTN1 EHD1 IDH3A POLR1G VDAC1 PPP4R4 MICOS13 ACTA1 LUC7L STAU1 METTL18 KTN1 BBS2 EIF3E TUBB2B SUPT5H KRT13 UBE2C
STIP1 CHERP CAPNS1 ALDH2 TIMM50 CHD7 PEF1 TGM1 CCT8 DES RPS7 TAF5L MRPS11 AP2M1 G6PD TIAL1 IARS1 CAMKK2 RPL13 FHOD1 CSNK1A1 PPP4R3A TUBA3C PTPN11 DDX39B
ACOT13 VCAM1 MARS1 XPNPEP3 SMURF1 TTC8 ILF2 AAK1 GM2A PC PWP1 AKAP1 DARS1 HSP90AB2P RNF17 BCAP31 NQO1 NCBP1 ZC3H4 CYC1 APBB1IP LGMN SERBP1 EEF1AKMT3 SRRM2
LRRC15 POLR3A DDX19A GNAL HSPA5 STOML2 TRMT61A YES1 SPR PAFAH1B3 EIF5 SRSF9 AHNAK PRDX6 PACRG ATP1A2 MARCKS R3HCC1 UMPS RAB3GAP2 BRD7 LSM2 PELO NUP88 TCP1
SLC25A6 AK2 EXOC2 SUCLG1 PRR4 METTL13 IER5 SNU13 EIF2D RBM45 PGK1 PAFAH1B2 PGAM5 WDFY3 ETF1 DCTN2 PARVA DSC2 MRPL19 SLC25A18 RSU1 COX5A TPM4 PYGL TUBA1A
TARDBP ATP2B2 SEC31A F8 HNRNPUL1 GDI2 TUBB8 KRT80 SERPINB4 MMP2 PPP2R2D TRMT6 SNRPC PPME1 IRS4 HSPA7 EIF4B NEDD1 TANK RAB10 KRT19 RPS4Y1 IGKV1-5 HSPA6 DHCR24
ZC3H15 NDUFS3 UBR4 NDUFAF3 RPS28 GALE ABCE1 MSH3 GNAO1 U2AF2 PLOD3 SSR3 FER CPNE3 MTHFD2 WAPL RBM12 KRT78 CNP HSP90AA1 HSPA4 SCYL1 ALDH18A1 KCTD12 CAND1
CDK1 PSMA7 TPR YWHAG POF1B MACF1 SCO2 CHMP2A PPP2R5E RASSF5 TACSTD2 DUT GTPBP1 IGF2BP2 FLII MTDH MAT2A PSMD7 TUBA3E SDHB GNL3 PSME3 CDK9 GNPAT PDHA1
KRT17 DDX47 NDUFV2 PPFIA1 DAD1 SUB1 PRKCI PPP6R3 TNIK NELFB SLC25A11 CCT4 DOCK7 HSPH1 NDUFA8 SUGP2 RBBP5 MYCBP2 INTS6 CTNND1 ALB ARHGEF7 HARS1 AP2A2 PPP2R3B
TEX10 SUN2 RPN1 RANGAP1 TMEM33 AP2B1 SLC2A1 DYNLL2 CAMK2G TTC27 PEX16 ERCC3 RAB2B SYK EPDR1 SCYL2 PABPC1 THOC6 RNF130 MAP1LC3A ATP5F1D ATP1A1 CALML5 EEF1B2 CBL
IKBKE CAP1 BOLA2 NUP107 AGK XRN1 ETV6 SIN3A ANKRD17 SF3B4 MOGS CYP2C8 TRIM21 UBR2 SERPINB3 FANCI STMN1 AASS RPS9 WBP4 SEPTIN9 RXRB CLN6 KRT33B KRT24
SLC25A4 AGRN NEK9 SF3B2 CHI3L1 SLC25A21 TPM1 YWHAB XRCC5 XPO6 LUC7L2 SND1 MRPS14 ATP2B4 ESYT1 MCCC1 TGM3 HSP90AA4P STAG2 ARPC3 NIF3L1 AP3B1 MBD3 GCN1 AFG3L2
CDC42EP1 SIRT7 ATP5MG IGF2BP3 DDX24 PRRC2C MAP1LC3B SEC61A1 POGZ PTRH2 PIP GTPBP10 KIFBP CLPP KIF11 GNB2 HMGB1 AP1G1 IPO8 SRP9 ZNG1F LGALS1 LMAN2 SYNGR1 FBXO22
SRP14 RRBP1 STOM RBM4B DDX23 UBA1 RPL32 MYH9 MCM7 EEF1A1 MORF4L2 ACOT9 ABCF3 ATP2A1 MELK TFG CDC20 YBX3 FAM162A PSMC5 H1-10 COX17 PARP4 ERLIN1 IGBP1
BABAM1 SRSF4 DDX39A KRT82 TNFAIP2 AP2A1 MRM1 GYS1 CCND3 AIFM1 DOK7 PSTPIP2 PRKAA1 EIF3A NUP93 ATP5F1A SPTBN1 DLD EIF4G2 HSPB1 KLB RPL30 ACTG1 H2BC21 KIF21A
WDR6 DOCK2 CORO1C PAN2 SKA3 AGBL1 USP24 RFC2 RFC4 CKAP4 PCCB ZCCHC3 DPY30 SAMHD1 ESF1 ERP29 MCM3 VDAC2 NONO CLTB NUP155 MARK4 SDF4 SEPTIN7 RFC3
GABARAPL2 DDX17 VAT1 MCCC2 HBG1 SET LIMS2 HASPIN TANC2 GPC4 SERPINB13 ATXN2L SFXN3 STAT3 ABCD3 MLKL EEF1A2 CSTB FBXW7 RSL1D1 CARD10 ESYT2 UBAP2L CUL3 SNRPG
ITGB4 STRN RPL7 NUP133 PRKACB DYNC1I2 ZNF326 ACTL6A EWSR1 LMAN1 ZNF207 CARM1 IQSEC1 KRT16 CLTC RAB33B BID SLC37A4 ARHGEF1 PDXK FOXK2 ALDH1L2 HNRNPD ZBTB21 MCM5
DIMT1 NUFIP2 EIF5A2 SF3A3 AKAP9 NOC3L NAP1L4 SYNE1 VDAC3 SHROOM3 NAA15 CAVIN1 SCAMP3 APOE ANAPC1 RHBDD2 ATG3 MRPS12 SURF4 CHD8 TTC9C CIZ1 CCDC86 CPSF4 KPNA4
PDIA4 CUL4B TRIM28 CUL2 DCD M6PR VPS33B MRPS31 TOX4 RPL10L HNRNPL H1-2 CNOT3 SHOC2 KRT75 KRT8 ANXA11 HK2 TMEM94 RBM15B SLTM GPRC5A RPS14 CDC23 PTPN14
GNB3 MYO1E MAD2L1 PDCL3 ACTR1A PPP4R2 FARSB TOP1 MYO1F RAB14 PRCC IPO9 CORO7 GFAP MAP2K7 UBE2L3 PSMC6 RBM42 RPL14 PUS7 CHLSN NAPA IDH1 FYTTD1 PHB1
PYCR1 XPO5 CHCHD6 UCK2 EPRS1 CAVIN3 CAMK1D CRKL CWF19L1 AHCY ATRX LGALS7B STX4 VTN KTI12 ITGB1 RPS18 PDCD5 SLC25A33 RO60 ANXA3 SNRPA1 TLN1 DDX42 PDLIM7
TNK2 DDX3X DNAJA2 CCDC47 USO1 UBE2M FGFR1OP2 PES1 S100A9 CHD3 RANBP6 OGDH PAICS CSNK2A1 MRPL9 BBS5 PLEC PPP4R3B MRPS7 RPS26 TDRD12 KRT73 RNMT TCP11L1 RPL12
APOBEC3C PCNT RPS4X WDR36 CUL1 MATR3 PFN2 ALDH1B1 ATP6V1B2 NUAK1 SETX GIGYF1 TK1 NDUFA9 DPYSL2 NCOA7 DNAJC13 RIF1 NOP56 UFL1 VAV2 GPR37 KRT6C SLC25A19 EIF4ENIF1
EXOC5 INPPL1 SCAP F7 KPNA1 USP7 LIMS1 COPB1 NF1 RPTOR FLNB FAM91A1 NSMAF ACTB STRIP1 AQR EIF3H EXOC3 HMGB3 RAVER1 DYNC1H1 AURKB LONP1 VARS1 CARD9
LYPLA1 SLC1A3 PAXIP1 RPP30 ETFA CDK5 AGFG1 FTO TOP2A DHX16 BBS4 API5 CLTA SSR4 RBM34 RPS3 GNA13 PKN2 RPS6KB1 IKBKG TOMM70 ECT2 LSM14A GAK SRI
SERPINH1 HNRNPH3 CUL7 TSR2 CDK3 SHMT2 ATP6V1A CAPN1 C2CD5 USP28 KRT31 SQOR RPS6KA6 CFL1 ATP2A3 PFDN5 MAGEE2 ZMPSTE24 HDAC1 NUDT1 DNMT1 RHOC FBXW4 LMNB1 GAN
RIPK3 ELF2 HBS1L RPS5 DRG1 SMCHD1 TAF12 PSMB3 PRKAR1B ARF5 HEBP1 CLINT1 HSD17B12 MCM4 UBE2Q1 RPN2 SART3 RUVBL1 RAB5C MVP DLST TIMMDC1 CCNB1 EEF1E1 TUT4
ANKHD1 CARS1 ATP2B1 SRP72 FIBP RPL3 NDUFA13 SUMO2 VPS35 RAC2 ITGA4 MTAP GNAT3 ERP44 NEDD4 RANBP2 SNRPE GMPS EEF2 KRT27 RAB35 LRRK1 DPF2 TUBGCP2 TSLIG3B
LARP4B PABPN1 SREK1 LARS1 CACYBP MPHOSPH10 TTK NELFA KANSL1 PRPS2 JUP SAR1A MLST8 AKR7A2 SNX2 RPL35A PEX13 ARL1 MRPS6 PFDN6 PRH2 PRKAG2 RPS6KB2 PI4KA MCM6
PRKACA ZYX KRT15 TNPO3 RREB1 IDH3B TRRAP RAD23A HNRNPU MET EEF1D PTBP3 MOV10 AGPS MSN PEG10 SACM1L KANK2 TPM3 PNN MRPL48 HSP90AA2P RPL18A PGAM1 UBC
CDCA4 RHOT1 PTCD3 RPS6 NSFL1C TBC1D2B COPS3 ZC3HAV1 GSTO1 NMT1 ZNF638 PARVB PPID DBN1 MPP1 LIN7A PSMB8 DDX52 PSMC3 P4HB SNAP23 PPIH GEMIN5 COPS6 NFIC
SEPTIN2 GTF3C1 PKM PFKL SRSF6 PRKAB2 AHSG BCKDHA MTOR PSMB5 LETM1 KRT76 EXOC4 KRT77 S100A8 CCT6B PLAA PIN1 RPL27A HIP1 SMG5 KRT6A CNNM3 FAM86B2 KPNA2
COMT LGALS3BP NOS2 PSMB4 PSMA1 DIAPH3 SH3BP1 PAK1 CDK18 CNOT1 SNX3 LARP1 SDHA SLIRP SRRT ABT1 SMAP2 ALG1 NUDC CYB5B KRT5 NOP2 GNB1L STRIP2 DKC1
EIF3M TXNL1 SRSF2 PSMA5 DHRS2 NOC4L SDF2L1 EXOC1 SLC1A5 BAG4 CLGN IMP3 PRKD1 POLR2C HSPA2 TAOK1 MSH2 U2AF1 ZNF121 NDC80 CAPRIN1 RTCA OCRL DGAT2L7P ACTR2
KRT2 PPP2R2A CDKN2A LANCL1 ITGA5 WDR48 ESD IQGAP1 FUBP1 RPL7L1 PTBP1 FBL H2BC13 HS2ST1 UTP14A RCOR3 RPS16 H2AZ2 HNRNPUL2 KYAT3 GCDH CCT6A SRPRB PLRG1 NUDT16L1
HNRNPC CCDC6 CHTOP DDX50 PSMG1 KIF5C GTPBP4 SF3A2 S100A7 GSK3B CDIPT DLAT TUBA1B HRNR CCNT1 NHP2 HSD17B10 ATP2A2 MACROH2A1 FBXO3 HSD17B4 ITPK1 ENO1 CLNS1A LIMA1
HNRNPH2 POP1 ATAD3C IK SNRNP27 CDK4 MAP1S PRKCSH PSMB1 TUBB4B NR2F6 CAD MTHFD1 DNM2 GATAD2B DNAJA1 DCTN1 ZBTB7C ATG4A IFI16 VSIG8 PRMT1 MAPRE1 ACIN1 VAMP8
CHMP4B GSK3A MEMO1 HNRNPA2B1 CYFIP1 LYZ ARRB1 ASAH1 PLS1 ECPAS PLIN3 SMG7 EXOC7 FASN PGRMC2 CDK2AP1 TNPO2 NASP SKA2 ATP2B3 UNC45A ELOC MYO9A RFT1 HNF4A
C18orf32 LYPLAL1 DHX57 AHSA1 PNKD DNAJC7 SLC3A2 AARS1 TIA1 ALDOC EXOSC1 PRSS1 VKORC1 RPS11 SLC25A10 GPI DYNLL1 PRPF38B PRDX4 ZNF510 GRK3 ARF4 CYB5R3 SMC3 SCAF4
HYOU1 GLUD1 EPB41L3 ATP4A SGO2 RAD18 BUB3 PAK4 SLC25A12 TRIP12 PCNA LRRC1 CAMK2D HK1 DHCR7 CDC73 GSTP1 MLEC MRPS34 KIDINS220 COPB2 ZCCHC8 ARF1 EHMT1 STAB1
HSPA12A RPL26 HIP1R LPCAT2 IQGAP2 PEX19 MAP4 UQCRC2 SLC16A1 IPO7 HUWE1 OSBPL8 BRIX1 ACO2 EBNA1BP2 CCT7 HNRNPM SRP54 POLR3D CSE1L WRNIP1 NR2C2 NSUN2 MOB4 ERH
RPL15 SEH1L ATAD1 VRK2 RPS27L SLC39A7 ARHGEF2 PPM1D NUP210 GNAI2 CABLES1 MTA1 LARP4 DNAAF4 LMNA PCK1 H3-3A HPRT1 BCAS2 HEATR1 RDX INTS3 SMARCD1 PRDX3 RCOR1
DNAJC9 S100A16 PFKP TOMM22 DDX21 EXOSC10 MAPK14 PSMD4 CALU TRIM41 VPS51 NDUFA5 BCL2L2-PABPN1 HMGB2 HSPG2 HNRNPAB SFN IPO13 DOK1 PRDX1 CDK2 SUPV3L1 AZI2 AGO3 YWHAH
PKN1 TUBA4A NIPSNAP2 GSTM5 FIP1L1 SGO1 CCNA2 RTRAF BROX SNRPB SLC25A1 TMEM205 COXFA4 PEX3 PHB2 IDH3G COASY BUB1B GFM1 CELF2 SRSF7 SRSF1 SRRM1 MAGED2 DDRGK1
TF SAFB2 ZFP91 PLOD1 RPS10 PPA1 ARF6 ARPC4 SNX12 LAMP1 ENAH UBA5 AZGP1 DDR1 ADNP SMARCA4 CALR CLP1 TFRC EHHADH NRG1 VIM RPLP0 KIF5B STRAP
KMT2D PRKCA LYAR NAT10 NME2P1 PSMG2 PYCR3 P4HA1 EPPK1 SEC63 NDUFS1 STK24 YTHDC2 DDX6 HNRNPA1 HBA2 NBN RBM28 MRTO4 SRPX LLGL1 PCMT1 MAP7 GEMIN6 NAA38
PPFIA2 ATG7 TSLIG3A HSPBP1 CCND2 RPL11 LTV1 SCCPDH H1-4 MSH6 DHX15 PCF11 PLK1 SEC31B KRT10 ATM CAPZB ORC2 ASF1A EIF4G1 RPS27 CNBP HSPA9 LETM2 TCF3
OLA1 NCAPD3 APRT IPO4 VTA1 NPM1 NIPSNAP1 HAX1 EIF4G3 ATP5PF GTF3C4 USP48 SF1 PSPC1 POLR3E CHCHD3 ADRM1 POLR3C SUPT16H FERMT1 PSMD9 AKAP8L ARL2 RPS13 PTGR3
TSPYL4 DDX20 MTHFD1L SHMT1 WDR33 BZW1 RBMX EPN1 GEMIN4 HDAC6 LSM3 DYNC1LI2 PRDX5 SKP1 ANXA4 CTPS1 STRBP HEATR3 PPP2R5D NACA GART ATP6V1G2 RPS19 RPL34 TUBGCP4
ATP1A4 H2BC12L EXOSC2 CD2AP POLR2B CPT2 GLYATL3 ILF3 PLS3 FERMT3 RAE1 THAP1 YWHAE NUP153 EPHX1 HADH NCOR1 OAT PRDX2 IMMT ATL3 SNRPD2 ARFGEF2 MDH2 TTN
MYBBP1A IST1 SNUPN AGO1 TRABD TUBA1C FGFBP1 RPL26L1 VCP ANKRD12 HM13 POLD1 QPCT MRPS16 RNPS1 WWOX ME2 DHRS4 EIF4A2 NCOA5 SNRPF MMS19 MRPS35 FCHSD2 DUS3L
USP39 CBX3 SPATS2L RRP1 KRT35 TRAF1 STT3A RAB1A BCL7C GSPT1 ITGAV NUP37 LRBA PHF5A ATP5F1B RPL31 PGRMC1 TTLL12 EEF1G SNRPD3 EML4 AMPD1 NOP53 SPTLC1 TWF1
AFDN NTPCR GLO1 CLIC5 HDLBP SMARCC2 SERPINB8 RFC5 FBXO6 VASP MKI67 CD44 RAB7A OGDHL GTF3C5 RNH1 EZR CTNNB1 TMEM214 SMC1A LAS1L ATP5ME DYNC1LI1 U2SURP DNAJC11
CHP1 RPL23 EEA1 HAT1 CASP7 PEX1 PPFIA3 ALYREF PRKAR1A TRUB1 RBM4 WIZ TNS2 MORF4L1 RACK1 KRT3 GTF3C2 DIDO1 STK10 IQCB1 WWTR1 VPS36 ASNS RPL8 CCDC85C
FEN1 HNRNPA0 NDUFA2 IRGQ PRKDC FKBP8 RPL10 PSMD13 H1-1 UCHL5 GOLGA7 PSMB2 TXN APEX1 NCAPD2 NIBAN2 CPSF6 FAF2 POLR1C MRPL12 RPL5 COPS5 ERCC6L CDC37 SMC2
MED12 BRD2 TRMT1L S100A10 COPG1 XRN2 RCBTB1 PEX14 BZW2 MRPS2 EIF3L TCERG1 DIAPH1 TTC1 ITCH UBA52 GULP1 UBL4A YEATS4 H1-0 AP2S1 APPL1 PPIB CPSF3 TAF9
GNA12 FLOT2 FAM186B THRAP3 PPP1CA GTF3C6 PKP1 RPL21 VPS33A EPS8L2 PRPF3 TMEM109 MYDGF KLHL12 SNRPD1 FTSJ3 GNA14 EIF5A PGAM2 RRS1 DOCK1 RPL4 KDM1A NOLC1 HERC2
RPS25 COX4I1 SRPK1 TRIM45 PSME4 MLF2 HBZ APOBEC3B ENO2 MRPL13 PNPLA6 DPM1 RCN2 GLA PCBP2 STRN3 PDAP1 YBEY BBS1 EIF2S1 MED4 MYO15B XPOT TPP1 SF3B5
FDFT1 TMOD3 CABLES2 APMAP ERCC1 ZNF787 PSMD12 TNRC6B ARCN1 CAPZA1 INTS1 ERGIC3 RBMXL1 HSP90AB4P RECQL4 HSP90B1 PSMC4 CCDC8 G3BP2 TRAP1 TIMM23 HSPA1L HLA-B HBG2 PTBP2
TMED2 STAT5B FYCO1 SMARCA2 FN1 CDC16 SEC24A RPL28 TPX2 DHX9 BRD4 PDPK1 SF3B1 DDX46 MAPK8 EIF3D SV2A PPP1R10 RPL29 USP15 ANP32B CUL4A TUBB2A MICU1 AP1B1
PRP4K LAGE3 ELOB EIF4A1 COPG2 HNRNPH1 SERPINB12 FNIP1 PUM2 HNRNPR CPT1A GRK2 PEG3 RPA2 CSNK2B RCC2 PDLIM5 UNC80 MTA3 BBS12 FLNA PRKCD HLTF SSR1 NARS1
EPS15L1 GSTK1 SNW1 OBSL1 ALAD TFB2M SIK3 SLC7A5 IQGAP3 ACACB POFUT2 DECR1 PPM1G PFN1 NFKB2 RAB11A NUDT21 CEP43 CDK12 LSM12 SNRPB2 CPSF2 NIPBL SART1 ATP1A3
GMPPA XRCC4 CAPG RBM10 TRMT112 RHOT2 SMARCB1 WBP2 BASP1 STRN4 GAS7 EEFSEC HACD3 EMG1 MARK3 YBX1 PSMA2 ZWILCH MRE11 PPA2 TMED9 CSNK2A2 QARS FOXK1 BAX
ACSM3 GPS2 COLGALT1 GNAS ABHD12 CAMKMT ARID1A AFG2B MYO1B MRPS27 CMBL MAPK1 CYRIB RPLP2 NRDC EIF2AK2 NDUFAF4 UPF2 LRRC47 CUL9 PRPF40A MDN1 HEXIM2 FH TRMT2A
RAB15 NUF2 CHD4 TAF15 RTCB TIMM9 DDB1 RRP12 RPL35 ANAPC7 CCNE1 PPIF GAPDH ORC3 ATAD3A TUBB6 DHX36 EIF2S2 DYNC2H1 IRAK1 NME2 PSMC1 SRPRA MED12L PSMA3
UBE2NL PRR14L PDE4DIP NIBAN1 ANAPC2 GSN AKR1C1 RPS23 ITSN2 CYCS OPLAH RPL37A FLOT1 CDK5RAP2 GARS1 PABPC4 STBD1 RBM26 HSPE1 PELP1 IKBKB FUS ANXA5 CDC5L CAPN2
ATP5PO FLNC CDC27 SUMO1 PTPN23 OXSR1 PA2G4 SERTAD4 DNAJA3 POLR2E DSG4 CNN2 DAP3 RBX1 TBKBP1 PPP2R2B TUBG1 CYP4Z2P TSPAN10 GFPT2 IDS PRPH ANP32A DSC1 RBM14
GFPT1 SCAF8 CCAR1 AIMP1 LRRC40 TARS1 NOM1 IKBIP PFKM RPL18 PICALM PEBP1 UBN1 PRPF8 G3BP1 TKT KIF5A INTS12 CDK7 TAGLN2 SFI1 PDIA3 COPA PPP2R1B NSF
SYNJ2BP ELMO2 KRT1 PDCD10 STK25 HNRNPDL KIF27 HCFC1 TOMM34 SMN2 ACTN4 SLC25A5 HSDL2 NUMA1 MAP1A GGH PRKG1 AURKA MYO9B HSPA8 SRP68 PAIP2 LRPPRC TUBB3 PPP2R5A
CANX SAR1B MAX DAZAP1 KRT81 AKAP11 MTREX RPS2 BABAM2 RPL19 XPO1 ACTBL2 HDAC5 ACTA2 POLR2H OTULINL EIF6 SEC61B CPSF1 HAUS5 PRKCZ LDHA MDM2 PDIA6 LUC7L3
ILK ANXA7 AKAP7 HIC2 FKBP4 WDR5 PCBD1 EIF4H AFG2A HACL2 DSG1 VCL WDR77 PSMC2 HSPA4L HNRNPCL1 AAMP XPO4 STK33 ANLN SIK2 PSMA6 COX6C IGHG2 POP5
IGF2R TMED10 CTTN INTS8 TUBAL3 MYL4 ACTR3 CWC15 PPP4R1 SLC25A24 UPF1 DDOST RPL36 THBS1 APEH DNM3 LDLRAP1 PRKAR2A PSMD1 ZW10 SLMAP NOMO3 POLR1A EIF3K WDR45B
MAPK13 RANBP1 CTTNBP2 SSBP1 FARP1 SEC22B CSDE1 RAB11B ARL8A MGME1 TMC1 ASS1 ATG16L1 VARS2 SMARCA5 PKP3 EP400 RPS6KA1 UBE3C CPOX RPLP1 RAF1 PEX5 RPL7A FXR1
EIF3B PRKAB1 SF3B3 PPP4C ASPH IGHM RAD50 PCBP1 MYO5C ARFIP1 ST13 KRT18 MTPN PSMD11 ACTN3 CNOT10 CIRBP GRPEL1 EXOSC3 RBM17 MYC APOB POLE AKAP5 SNRNP70
FLG MEPCE BEND5 CDKN1A MED16 SMARCE1 HIRA RAN AUP1 PRPF6 SNRNP40 SQSTM1 HIGD1A KEAP1 PUS1 INTS13 PCCA RPL10A STAT2 PTGES2 PDHB SGPL1 FAF1 RPS12 DNAJC10
H2BC11 ARAP1 MYL12B PPT1 PCYOX1 NCAPH COPE TNK1 DST EIF3I DEPDC7 TXNDC5 LRRC8C DHRS7 HELLS PEX10 GUF1 CLIC2 LPCAT1 ACOX1 PIGK OGT CSTF3 CSK MRPS22
CORO1B GOLGB1 HEXIM1 AGO2 AIMP2 DTYMK PSMD14 SLC25A22 COPS4 COL4A5 USP10 PIP4K2A ITGA2 TJP2 ISG15 TFAM HSP90AB1 ILKAP ANXA1 ERAL1 GLUD2 RFC1 MPP2 ATG4B SRP19
RNF2 EEF1A1P5 CCT5 CTTNBP2NL RBM25 STON2 TSG101 RTN4 RRM1 SRSF5 NUCLEOLIN RPS20 CLTCL1 RNPEP MAP1B STK3 RPS6KA2 SYMPK KRT14 ANK2 NDUFS2 GOLGA2 TRIP13 ARG1 NUP205
ARGLU1 PPP2CB SAFB TGM2 MACROD1 YY1 FAU GUCY2F ATP5MK TSN ANXA2 NACC1 ADAMTSL4 KRT32 KRT4 TTBK2 HADHB JUN NR2F2 FUBP3 H2AC1 SPTAN1 PPP3CB ATP5PB S100A11
EIF3F UBL5 RNF32-DT PPP2R2C FBXW8 CNOT11 BTAF1 PSMB6 ERO1A QKI FLG2 YWHAZ CLASP1 RPS21 CAT SRSF11 BCR RAP2B MRPS9 NCOR2 ANKFY1 EPS15 UBE2S ANKRD11 SUMO4
FSCN1 NBR1 TBC1D15 CHCHD1 MAGED1 CTSH DDX19B RASSF1 GRSF1 RPL27 EIF4E GANAB CYFIP2
